Organism: Homo sapiens
Source: ChEA3 tissue library, heart
Content: genes co-expressed with the factor in samples of this tissue

Co-expressed genes (300):
TM4SF18, GASK1B, LDB2, ARRB1, CASP7, IFNAR2, ART4, MOSMO, CALM1, ERAP1, IQCK, EFCAB14, HSD17B11, GDF7, UBE2Q2, SNX16, ATOSA, CTTNBP2NL, CSNK1A1, CDC40, TIE1, MTRF1L, FBXO25, BRMS1L, SLC35G2,
CLEC2B, PTPRB, THUMPD3, ROCK1, TNFRSF10A, SMAD1, MCPH1, IK, HYCC2, QTMAN, MMAA, DHX29, AP4B1, MED4, NUS1, RMDN2, RP11-488L18.4, PCGF3, CDC42EP3, ZNF22, MYCT1, NSUN3, IDS, EMCN, PRPF18,
DNAAF10, WARS2, CASP1, SP110, RAB18, RAB11FIP2, LRRC37A16P, ITPRIPL2, FLI1, CREB1, RRN3, NOL10, SYNJ2BP, HNRNPA1L2, NUDT9, ZRANB1, CDYL2, FAM149B1, CCDC32, TMC7, LRRC8B, DYNC1LI2, STIM2, COX20, KCNC4,
CCT6A3P, NRP1, CUL5, RASGRF2, CCDC39, TRIL, DTWD1, GLCE, ERG, ARK2N, DUSP18, RSRC1, LRRC37A17P, FAR2, SSPN, RRN3P3, ZNF529, MTERF1, UBE2L3, SHQ1, GNB4, CAV1, MRPS31, DPH3, NR2F2,
SMIM15, RBM48, FGF14, CDH5, ODF2, NBPF15, PAX5, ZNF286B, ITGA6, RRN3P1, CFAP44, RP11-12A20.7, CCDC85A, RGS5, ZNF322, BCLAF3, OSGEPL1, AKTIP, KIF13B, PSMD7, WASHC2C, KCNN3, PRKRA, PIGB, SMIM8,
PLA2G7, LL22NC03-80A10.6, TAF5L, ACBD3, MALL, STX17, BMS1, NHSL2, USP3, NT5DC1, RP11-568K15.1, LSM1, POLK, ZNF71, ZNF404, LRRC37B, SPTY2D1, ZBTB1, SPAAR, BMS1P10, ITGA10, EXOC3L2, FOXN3, LAP3, ELOA,
CIBAR1, MED6, SLC25A24, RPL7P32, CALCRL, CYP2U1, PRKG1, CD93, AKT3, TRIM52, CSNK1G1, MON1B, C2orf69, GNG2, SLC25A51, WDR89, PRDM4, DIAPH2, THSD7A, CHST12, TICAM2, RBFA, CD59, LMLN, INTS12,
LLPH, KCNE3, TIAL1, DET1, RP11-504P24.3, SUGT1, ANXA2R, CA5B, METTL21EP, VPS52, VSTM2A, SLC30A5, IFT38, NSFL1C, ZNF337, ARMCX4, KLRK1, AGGF1, OBI1, SETMAR, C12orf60, HAUS2, L3MBTL3, TCF4, IRF2BP2,
PSMB8, ANO1, TTC5, TMEM260, RAD50, OAS1, EIF4ENIF1, ZNF267, RP11-949J7.8, VDAC1P8, DISC1, SUZ12, ANKRD18EP, SLC6A17, PSMB9, AP5M1, STARD13, EIF2B2, BEND7, EIF4E2, ZBTB35, JAZF1, ROBO4, GABARAP, NFATC3,
TMF1, ZNF433, CYP4F12, TYW3, VSIG10, TTC4, KRIT1, KIF9, VWFP1, ANKRD20A3P, ZC3HC1, BPHL, RP11-234A1.1, EHHADH, MITD1, VWF, FAM204A, AC156455.2, WASHC2A, ABO, RNF185, ARHGEF15, PRDM2, SETD9, ZNF137P,
SNAPC5, RCAN3, NCK1, DYNLT5, SEC22B, CEPT1, FOXO1, RNF32, ADCY10P1, STX6, PNP, AC027612.6, POLR1HASP, GANC, CDC14A, TMEM144, PDPK1, EPC1, TIMM23B, GPN1, PARP4, HNRNPA1P16, ACVR2A, ARL2BP, WWTR1,
NEDD8-MDP1, PRKY, ZNF736, LASP1NB, GOLGA8H, SULF2, PLEKHS1, LRRC37BP1, ANKRD30BP2, TAB3, YY1, ACSM3, EIF2AK3, PLGLB1, ADGRL4, PTEN, DFFB, ZNF845, TTC3P1, BP-21264C1.1, SKIC8, CARINH, BCL6B, AEBP2, JAG2

Transcription factor: ELK3 (ETS transcription factor ELK3)
